Gene list: BL3263 (NHEJ1)
Species: Homo sapiens
Database: Harmonizome dataset NURSA Protein Complexes
Set type: protein complex
Association: protein-protein complex associations by identification of protein in complex recovered using IP-MS
Measurement: protein complex by immuno-precipitation followed by mass spectrometry

Genes (70):
POLR1G, HSPA1B, BICD2, VIM, ZG16B, DCAF1, GTF2I, HNRNPU, DNAH2, KIF13A, H2AC8, TARDBP, LYZ, OSBPL2, DCD, NPM1, RUVBL2, S100A9, KIF23, COPS2, CUL4A, DDB2, SEPTIN7, COPS7A, ELOA,
GPS1, PCMT1, SMARCC2, BPIFA1, TRIM21, ENAH, RPLP0, COPS8, DDB1, RACGAP1, HRNR, SP1, COPS5, LTF, ACTB, RPLP1, ACTC1, DHX8, RPLP2, DMBT1, TUBB4B, MATR3, DSG1, TUBA1B, COPS6,
COPS7B, PIP, LMNA, HSPA8, TOP2A, SERPINA1, RPS27A, ELOC, HSPB1, EPRS1, NHEJ1, HSPA5, RABGAP1, CUL4B, TOP2B, EML5, TUBB, TUBA3E, CSTA, PDE3A
